Gene set: Mouse 370 Endo
Species: Mus musculus
Database: Enrichr library Allen Brain Atlas 10x scRNA 2021
Set type: marker genes of a cell type
Resource: https://portal.brain-map.org/

Up-regulated or higher (71):
Abcc4 Abcg2 Abhd2 Afap1l1 Arhgap31 Atox1 Atp10a B2m Bsg Ccdc141 Ccnd3 Cd2ap Cd34 Cert1 Clic4 Col4a1 Col4a2 Crip2 Cxcl12 Esyt2 Fermt2 Garre1 Git2 Gnai2 Gng5
Gpcpd1 Heg1 Hip1 Hmcn1 Hnrnpf Ifnar1 Igf1r Insr Iqgap1 Itga6 Jcad Kank3 Kitl Ldlrad3 Ly6e Maoa Msn Mtus1 Myl6 Myo1d Nherf2 Nxpe4 Palmd Ptma Ramp2
Rbm39 Rhobtb1 Rps29 Sgms1 Slc30a1 Slc31a1 Slc6a6 Slc7a1 Slc7a5 Spock2 Sptbn1 St3gal6 St6galnac3 Tbc1d4 Tek Polk Tmtc2 Tpm4 Tpt1 Wasf2 Ybx1

Down-regulated or lower (607):
1110004F10Rik, 2900097C17RIK, Aak1, Abr, AC149090.1, AC154200.1, Acadl, Actr2, Actr3, Adgrl3, Aff4, Akap9, Akt3, Aldoa, Ambra1, Anapc11, Ankhd1, Ankrd11, Ankrd12, Ankrd17, Anks1b, Ap2a2, Ap2b1, Apc, Aplp2,
Arb2a, Arf1, Arf3, Arf4, Arf5, Arfgef1, Arglu1, Arhgap26, Arhgap5, Arid1b, Arid4b, Arih1, Arl6ip1, Ash1l, Asxl2, Atf4, Atp2a2, Atp2b1, Atp2c1, Atp5f1a, Atp5f1b, Atp5f1d, Atp5f1e, Atp5if1, Atp5mc1,
Atp5me, Atp5mf, Atp5mg, Atp5pd, Atp5pf, Atp6v0a1, Atp6v0b, Atp6v1a, Atp6v1e1, Atp6v1f, Atp6v1g1, Atrnl1, Atrx, Atxn1, Atxn7l3b, Auts2, B230219D22Rik, Bag1, Baiap2, Bax, BC005537, BC031181, Bclaf1, Birc6, Bptf,
Braf, Brk1, Btaf1, Btbd1, Btbd9, C1d, Cab39, Calm2, Calm3, Calr, Camk2n1, Camta1, Canx, Caprin1, Capza2, Cbx5, Ccdc88a, Ccni, Cd47, Cdc42bpa, Cdc50a, Cdk12, Celf1, Celf2, Cers4,
Cfdp1, Cfl1, Cfl2, Chchd3, Chd3, Chka, Chmp4b, Clasp2, Clock, Clstn1, Clta, Cltc, Cmpk1, Cnot4, Coa3, Cops9, Cox14, Cox5a, Cox6a1, Cox6b1, Cox6c, Cox7a2, Cox7a2l, Cox7c, Cox8a,
Coxfa4, Cpe, Crebbp, Cript, Csde1, Csnk1a1, D8Ertd738e, Dapk1, Dctn4, Ddx17, Ddx24, Ddx3x, Ddx5, Dennd1a, Dennd5b, Dgkb, Dip2c, Dlgap1, Dnaaf9, Dnaja1, Dnajb6, Dnajc5, Dnajc8, Dpysl2, Dst,
Dync1h1, Dync1i2, Dync1li2, Dynll2, Dynlrb1, Dynlt3, Edf1, Eef1g, Ei24, Eif2s2, Eif3h, Eif4a1, Eif4a2, Eif4g1, Eif4g2, Eif4g3, Eif4h, Eif5, Eif5a, Eif5b, Elavl1, Elob, Emc10, Emc6, Erc1,
Etnk1, Evl, Exoc4, Faf1, Fam174a, Fam219a, Fam32a, Farp1, Fbxl17, Fbxo11, Fbxw11, Fbxw2, Fgfr1op2, Fgfr2, Fis1, Fkbp1a, Fkbp8, Frmd4a, Fto, Fus, Fyn, Gabarap, Gabarapl1, Gabarapl2, Gapvd1,
Gatad2b, Gbf1, Gdi2, Ggnbp2, Glg1, Gm10036, GM26694, Gm9493, Gnaq, Golgb1, Gpatch8, Gphn, Gpx4, Gsk3b, Gtf2a2, Gtf2h5, H2az1, Hdgf, Heph, Herc1, Higd1a, Higd2a, Hint1, Hivep2, Hmg20a,
Hmgb1, Hnrnpa1, Hnrnpa2b1, Hnrnpa3, Hnrnpab, Hnrnpc, Hnrnph3, Hnrnpk, Hnrnpr, Hnrnpu, Hook3, Hsbp1, Hsp90b1, Hspa4, Hspa8, Huwe1, Ica1, Iscu, Itch, Itpr1, Kalrn, Kansl1, Kcmf1, Kcnip4, Kcnk2,
Kdm2a, Kif1b, Klc1, Kmt2a, Kmt2e, Kras, Krit1, Ktn1, Lamtor1, Large1, Larp4b, Lcor, Lncpint, Lnpep, Luc7l2, Luc7l3, Mad1l1, Map1lc3a, Mapk1, Mapt, Marf1, Mark3, Mat2a, Mbd5, Mbnl2,
Mbtd1, Mcrip1, Mecp2, Med13l, Med28, Meg3, Mettl23, Mettl9, Mff, Micos10, Mlf2, Mllt10, Mllt3, Morf4l2, Mrfap1, Mrpl42, Mrps14, Mrps21, Mrps24, mt-Nd3, mt-Nd4l, mt-Nd5, Psap, Mtcl1, Mtdh,
Mtpn, Mycbp2, Myo9a, N4bp2l2, Nav2, Nbea, Ncbp2as2, Nckap1, Ncoa1, Ncoa2, Ncor1, Ndfip2, Drg1, Ndufa2, Ndufa6, Ndufa8, Ndufb7, Ndufb9, Ndufs4, Ndufs6, Nedd4, Nedd4l, Nedd8, Nenf, Nfe2l1,
Nisch, Nkain2, Nktr, Nlk, Nlrc4, Nop10, Nptn, Nrdc, Nrg3, Nrxn3, Nsd1, Nsd3, Nsf, Ntan1, Oaz1, Oaz2, Oga, Ogdh, Ogt, Oip5os1, Orc5, Osbpl8, Oxr1, Pafah1b1, Paip2,
Pam, Papola, Pbrm1, Pbx1, Pcbp2, Pcmt1, Pcnp, Pdap1, Pde4d, Pds5b, Pebp1, Pfdn1, Pfdn2, Pfdn5, Phactr1, Phf20l1, Phf21a, Phip, Pias1, Pik3ca, Pitpna, Pja2, Pkig, Pkm, Pnisr,
Polr2m, Ppia, Ppig, Ppm1a, Ppp1cb, Ppp2ca, Ppp2r5c, Ppp3ca, Ppp6r3, Prickle1, Prkacb, Prkar1a, Prkcb, Prkce, Prpf4b, Prrc2b, Prrc2c, Psma7, Psmd7, Pten, Ptges3, Ptms, Ptprd, Ptprj, Pum1,
Pum2, Pura, Purb, Qtman, R3hdm1, R3hdm2, Rab10, Rab11b, Rab14, Rab1a, Rab2a, Rab6a, Rab7, Rabep1, Rabgap1, Rabgap1l, Rap1gds1, Rbbp6, Rbfox2, Rbm25, Rbm26, Rbm6, Rbx1, Rc3h1, Rere,
Rheb, Rn18s-rs5, Rnf10, Rnf11, Rnf187, Rnf7, Rock2, Rora, Rp9, Rpl10a, Rpl11, Rpl17, Rpl22l1, Rpl24, Rpl3, Rpl34, Rpl35rt, Rpl37, Rpl5, Rps11, Rps18-ps5, Rps26, Rps28, Rps7, Rpsa,
Rsrc2, Rsrp1, Rtf1, Rtl8b, Rtn3, Rtn4, Rtraf, Samd12, Saraf, Sbf2, Scaf8, Scamp1, Scmh1, Scoc, Sec62, Sel1l, Selenom, Selenot, Sem1, Senp6, Septin7, Serbp1, Serinc1, Set, Sf3b1,
Sik3, Skp1, Slc25a4, Sltm, Smap1, Smc6, Smchd1, Smdt1, Smim10l1, Snap25, Snapc5, Snhg11, Snrnp48, Snrnp70, Snu13, Sod1, Son, Sorcs1, Spag5, Spag9, Spop, Spred2, Sqstm1, Add1, Srp9,
Srrm1, Srrm2, Srsf11, Srsf3, Srsf5, Srsf7, Ssh2, Ssna1, Ssr1, St13, Stag1, Stmn1, Strbp, Stxbp1, Sub1, Sumf1, Sumo1, Sumo2, Syt1, Taf1c, Taok1, Tasor, Tbc1d2b, Tbca, Tceal9,
Tgoln1, Thoc2, Thra, Timm13, Timm8b, Tle5, Tm9sf3, Tma7, Tmcc1, Tmed9, Tnrc6b, Tnrc6c, Tom1l2, Tomm22, Tomm7, Top1, Tpr, Tra2a, Tra2b, Trappc6b, Trappc9, Trip12, Trpm7, Ttc14, Ttc3,
Ttc7b, Ttll7, Tuba1b, Tubb5, Txn2, Ubb, Ube2d2a, Ube2d3, Ube2e2, Ube2g1, Ube2h, Ube2j2, Ube2k, Ube2r2, Ube3a, Ubl5, Ubn2, Ubr3, Ubxn4, Uhrf2, Ulk2, Uqcc2, Uqcr10, Uqcr11, Uqcrh,
Uqcrq, Use1, Usp34, Vamp2, Vamp4, Vps13b, Vti1b, Wac, Wapl, Wdfy3, Wdr26, Wdr33, Xrn1, Yaf2, Ypel3, Ywhab, Ywhae, Ywhag, Ywhah, Ywhaq, Ywhaz, Zbtb38, Zbtb7a, Zcchc7, Zfand5,
Zfp148, Zfp292, Zfp664, Zfp706, Zfr, Zmynd11, Zzef1
